Organism: Mus musculus
Source: miEAA, miRPathDB GO Molecular function mature

microRNAs (20):
- mmu-miR-291b-5p
- mmu-miR-493-3p
- mmu-miR-673-3p
- mmu-miR-148b-3p
- mmu-miR-1224-5p
- mmu-miR-331-3p
- mmu-miR-486b-5p
- mmu-miR-378a-3p
- mmu-miR-328-3p
- mmu-miR-3475-3p
- mmu-miR-152-3p
- mmu-miR-1960
- mmu-miR-335-5p
- mmu-miR-291a-5p
- mmu-miR-3077-3p
- mmu-miR-1968-5p
- mmu-miR-409-3p
- mmu-miR-3074-1-3p
- mmu-miR-486a-5p
- mmu-miR-3058-5p

microRNA set: antigen binding
